Relations of Homo sapiens FAM157B in curated interaction databases, through Pathway Commons

FAM157B interacts with PDIA3 (IntAct/BioGRID) [PMID 30021884].